IL1RAPL2 (Homo sapiens): relations recorded in MSigDB transcription factor motif sets

IL1RAPL2 has its expression controlled by CEBPA; CEBPB; E4F1; ETS1; REPIN1; SREBF1.